Set: TG(24:1(15Z)/20:5(5Z,8Z,11Z,14Z,17Z)/22:4(7Z,10Z,13Z,16Z))
Species: Homo sapiens
Database: Harmonizome dataset HMDB Metabolites of Enzymes
Link: http://www.hmdb.ca/metabolites/HMDB52340
Set type: metabolite
Association: protein-metabolite associations by manual literature curation
Measurement: association by literature curation

Genes (34):
- CES1 (carboxylesterase 1)
- LIPE (lipase E, hormone sensitive type)
- LIPA (lipase A, lysosomal acid type)
- PNPLA4 (patatin like domain 4, phospholipase and triacylglycerol lipase)
- MOGAT2 (monoacylglycerol O-acyltransferase 2)
- PNLIPRP1 (pancreatic lipase related protein 1)
- DGAT2 (diacylglycerol O-acyltransferase 2)
- CD36 (CD36 molecule (CD36 blood group))
- MGLL (monoglyceride lipase)
- CETP (cholesteryl ester transfer protein)
- PNLIPRP2 (pancreatic lipase related protein 2 (gene/pseudogene))
- APOE (apolipoprotein E)
- SLC27A1 (solute carrier family 27 member 1)
- MOGAT1 (monoacylglycerol O-acyltransferase 1)
- PNLIP (pancreatic lipase)
- CPT2 (carnitine palmitoyltransferase 2)
- APOA5 (apolipoprotein A5)
- APOA4 (apolipoprotein A4)
- CPT1A (carnitine palmitoyltransferase 1A)
- MTTP (microsomal triglyceride transfer protein)
- CPT1B (carnitine palmitoyltransferase 1B)
- LIPC (lipase C, hepatic type)
- P4HB (prolyl 4-hydroxylase subunit beta)
- LIPF (lipase F, gastric type)
- MOGAT3 (monoacylglycerol O-acyltransferase 3)
- APOA1 (apolipoprotein A1)
- PNPLA3 (patatin like domain 3, 1-acylglycerol-3-phosphate O-acyltransferase)
- PLB1 (phospholipase B1)
- APOB (apolipoprotein B)
- CEL (carboxyl ester lipase)
- APOC3 (apolipoprotein C3)
- DGAT1 (diacylglycerol O-acyltransferase 1)
- LIPG (lipase G, endothelial type)
- LPL (lipoprotein lipase)
